microRNA set: CD4-positive or CD8-positive, alpha-beta T cell lineage commitment (GO:0043369)
Species: Rattus norvegicus
Database: miEAA, GO Annotations indirect mature

microRNAs (1):
- rno-miR-130b-3p
